# calcium ion transmembrane transport

Organism: Arabidopsis thaliana
Source: Gene Ontology annotations
Aspect: biological process
Evidence codes: IBA biological aspect of ancestor; IDA direct assay; IEA electronic annotation; IGI genetic interaction; ISS sequence or structural similarity

A process in which a calcium ion is transported from one side of a membrane to the other by means of some agent such as a transporter or pore.

Genes annotated directly (11):
- ACA2: acts upstream of or within, IDA PMID:10823962 | involved in, IEA
- ANNAT1 (annexin 1): acts upstream of or within, IDA PMID:22523205
- APC1 (Mitochondrial substrate carrier family protein): involved in, ISS
- APC2: involved in, IDA PMID:26444389
- APC3 (Mitochondrial substrate carrier family protein): involved in, ISS
- AT1G29020 (Calcium-binding EF-hand family protein): involved in, IBA; IEA
- AT1G64150 (Uncharacterized protein family (UPF0016)): involved in, IDA PMID:30169890; IBA
- AT2G34020 (Calcium-binding EF-hand family protein): involved in, IBA; IEA
- AT2G34030 (Calcium-binding EF-hand family protein): involved in, IBA; IEA
- AT4G13590 (Uncharacterized protein family (UPF0016)): involved in, IGI with SGD:S000000391, SGD:S000003135 PMID:30169890; IBA
- CNGC15 (cyclic nucleotide-gated channel 15): involved in, IDA PMID:33601051

Genes annotated directly: involved in, IEA (65):
ACA4, CNBT1, CNGC18, CNGC7, CNGC13, ACA1, GLR2.6, GLR3.3, CNGC5, ACA7, MCA2, CNGC12, AT4G02690, AT1G03070, ATGLR1.2, CNGC3, AT3G22910, CNGC1, CNGC11, GLR1.3, CNGC8, GLR3.5, TPC1, GLR2, GLR2.3,
ACA10, GLR3.4, GLR3.6, AT1G29025, ACA9, GLR2.9, CNGC10, GLR2.1, GLR5, CNGC16, AT4G14730, GLR2.7, DND1, ACA8, BIL4, GLUR2, AT1G11960, CNGC14, ACA11, GLR1.4, CNGC6, BI1, GLR2.8, CNGC17, AT4G15470,
AT3G12030, AT5G53010, GLR2.4, AT3G63380, AT4G31040, AT5G47130, CNGC19, MCA1, GLR2.2, CNGC4, CNGC9, AT5G06660, GLR1.1, GLR2.5, AT4G17580

Genes annotated directly: involved in, IBA (14):
- AT1G25520 (Uncharacterized protein family (UPF0016))
- AT1G53210 (sodium/calcium exchanger family protein / calcium-binding EF hand family protein)
- AT1G68650 (Uncharacterized protein family (UPF0016))
- AT5G36290 (Uncharacterized protein family (UPF0016))
- CAX1 (cation exchanger 1)
- CAX2 (cation exchanger 2)
- CAX3 (cation exchanger 3)
- CAX4 (cation exchanger 4)
- CAX5 (cation exchanger 5)
- CAX6 (vacuolar cation/proton exchanger)
- ECA1 (ER-type Ca2+-ATPase 1)
- ECA2 (ER-type Ca2+-ATPase 2)
- ECA3 (endoplasmic reticulum-type calcium-transporting ATPase 3)
- ECA4 (endomembrane-type CA-ATPase 4)

Complexes and other annotated entities (3):
- CAX3 homodimer: involved in, IEA
- CAX1-CAX3 complex: involved in, IEA
- CAX1 homodimer: involved in, IEA

Further genes annotated to more specific terms (15):
AT1G09575 AT1G57610 AT2G23790 AT2G40116 AT3G55940 AT4G32060 AT4G36820 AT5G42610 AT5G66650 PLC1 PLC2 PLC4 PLC5 PLC8 PLC9

Identifier: GO:0070588
Synonyms: calcium ion membrane transport; transmembrane calcium transport
Parent terms: is a calcium ion transport; is a monoatomic cation transmembrane transport
Child terms with annotated genes: mitochondrial calcium ion transmembrane transport (7); calcium ion transmembrane import into cytosol (8)
